Organism: Sus scrofa
Source: Gene Ontology annotations
Aspect: cellular component
Evidence codes: IEA electronic annotation

Genes annotated directly (1):
- ADAMTS9 (ADAM metallopeptidase with thrombospondin type 1 motif 9): located in, IEA

GO term: peri-centrosomal recycling endosome
A recycling endosome that is organized around the microtubule organizing center, close to the nucleus. This is the main recycling endosome of most cells. It receives input from the Golgi as well as recycled molecules from early endosomes.
Identifier: GO:0098832
Parent terms: is a recycling endosome
